# TC138

Organism: Homo sapiens
Source: Enrichr library DepMap CRISPR GeneDependency CellLines 2023
Set type: genes whose CRISPR knockout reduces the fitness of a cancer cell line
Resource: https://depmap.org/

Genes (458):
BARD1, TCERG1, HIGD2A, SEMA3F, SERF2, SATB1, PPA2, FAM50A, FOXO3, SETDB1, CBLL1, LRP1B, LARP4, RPE65, RBM10, CTAGE9, GGTLC1, LRRC37A3, ACD, NDUFAF4, UCHL5, CAST, ZNF397, C5orf15, LEMD3,
ARHGAP11A, MRPL22, SLMAP, BRD1, H2AC7, BLTP3A, RDM1, SLK, PTK6, GLRX3, SLC39A10, KIAA1143, H1-3, CSH2, SOWAHC, HNRNPA1, ZFAND5, EDC4, GPR137B, ZEB2, FASTKD5, NDUFAF7, ZDHHC18, TMEM9B, UBE2S,
TNS3, SSH2, DEFB129, DUOXA2, NIBAN3, PIK3CA, NPW, CTXN1, ANP32E, DNAJA1, PPP1R1A, TEKT2, HOXC11, MED15, SLC25A26, PDSS1, FAM229A, ELOA, LAMC2, ATP5PF, SIX1, SIRT7, NDUFB8, UBA6, BCKDHB,
RFX5, MRE11, SETX, CCDC142, KIAA1328, NF2, TIMMDC1, LTN1, MYB, LARP1, H2BC18, PDCD6IP, CENPX, DOCK6, MT1X, PTDSS1, WARS2, EFNA3, BRD7, THAP5, CHRAC1, KPNA6, CNIH1, BNIP3, ECHDC2,
FRG1, TXNRD1, POLQ, ARPC5, REXO2, SDHAF1, CHTOP, FFAR2, SLC38A2, RNF168, PDCL, PYURF, NFKBIE, NAMPT, BBOF1, PIGY, TMEM167A, TCF7L1, MYCBPAP, SMARCA4, MRPS30, FAIM, EPS8L1, COG6, NAGLU,
BMPR1A, DPH6, C1orf52, IRS2, RPRD1B, ELOVL1, ZNF593, ZNF658, H3C4, AMFR, NDUFB4, OR4K1, GART, H3C1, COX5B, NSMCE4A, SUB1, NISCH, MBTPS2, PCDH10, MRPS6, EPC2, CLDN19, PEX6, UBFD1,
CYB561, RCOR2, DENND2C, UBE2Z, CEACAM6, ZNF687, ARHGAP27, DLX5, NOG, BTBD7, TMEM242, MDM2, CCDC30, KNTC1, WDR26, BPNT1, SLC25A41, NDUFAF3, KIF18B, CACNB3, ERICH6, BICD1, ZNF486, KCNC1, PTMS,
MYG1, TOX4, CFAP77, IGF2BP2, UQCRB, AURKAIP1, SEC24A, ZRANB2, FANCF, SPICE1, ZNF143, GSTM3, TAP1, TUBA1A, XAGE3, BBLN, NDUFA2, PSPC1, MRPL58, MRPL24, SCARF1, SMG8, CITED2, HCFC1R1, HAPSTR1,
NIPBL, MRTFA, SLC25A38, PPP1CC, FGFBP3, RRAD, RRP36, LGALS14, SINHCAF, METTL17, H1-2, EIF3L, HLA-A, CIRSR, COX6C, DDX19A, RAP2A, UBE2H, COPS9, STK3, NDE1, C17orf58, PON2, MBLAC1, EEF1AKMT3,
DUXA, SSH1, USP1, H2AC8, DNM3, ZZEF1, COX11, NAA30, CYP26A1, SMS, KMT2B, ARHGEF5, H4C3, CLK2, SCG5, PSTK, SEPHS2, GLRX5, ZNF181, BTBD9, IRX3, AKTIP, NTAN1, RANBP3, NPB,
UQCRQ, CPD, MRPL17, NUDT16L1, ZFP36L2, CBLN1, REX1BD, PPFIA2, CEP55, PCDHGC3, RASA4, FLI1, CRX, KIF14, DLX3, GTSF1, TRIM9, CDCP1, APOOL, LRRC1, SULT1A1, MRPL54, PPM1G, B4GALT3, TWF1,
OR8A1, MZT2A, EPOP, BCDIN3D, PANK3, PPM1D, HOXC10, FAR1, TRIM8, ATP5MK, KMT5B, CABCOCO1, NOCT, TPH2, NACA2, PCDH20, ZNF174, BORCS5, DUSP22, MEX3A, RHOF, TMEM185B, LST1, PARN, TMEM240,
SVBP, GNL1, AP3S1, CCSAP, VOPP1, RCC1L, FPGS, LIG1, DDA1, CPT2, GNAO1, OVCA2, MAP3K6, HOXD10, EIF4E2, NFKBIA, CS, RFK, ERCC6L2, NASP, LGALS9B, DUSP3, L3MBTL1, C16orf95, PDHA2,
MTFP1, UNC50, SLC25A5, UBR5, PDCD5, COA5, FDX1, EPC1, STAMBP, RELA, MAPK1, CACYBP, SLC3A2, CEP135, HJV, MAPK15, UBE2V1, LHX4, SLF2, SLC19A2, RHBDF1, ADAMTSL5, EIF4EBP2, GNG10, GOLGA6B,
RABIF, CDIN1, FH, SH3BP5L, SELENOW, GNG5, UQCR11, MICOS10, MRPS26, HOXD11, UBE2E3, HAPLN2, EPM2AIP1, DROSHA, ZFC3H1, REST, LSM12, LTAP1, FOXRED1, NFATC2IP, IL18, ASCL5, STK35, BTAF1, NRBF2,
NPM3, TSHB, TKFC, VEZF1, METTL15, ZNF106, TAF13, GOLGA6D, NME5, PAPPA, MOK, ATP5MG, BRD2, MYO18A, TMT1A, GPATCH8, CEBPD, RBM34, EDIL3, OTOR, RAB11A, ERAL1, PRX, WDTC1, MRPS31,
KBTBD2, KRAS, MT2A, TRIP13, ITM2B, ZNF587, ISYNA1, STN1, ARPP19, GPX8, RAC3, MAG, RBM15, CIMIP2A, RMND5A, MEIOC, MPZL1, UAP1, NDUFA6, ULK2, MED25, SEPSECS, MRPS15, CARM1, ADRM1,
SSBP1, CNOT9, TMEM121B, ATP23, COQ2, QRICH1, MYEOV, KRTAP10-9, VTI1B, RRAGA, USP18, KIF22, UBE4B, DIPK1A, CKS2, MZF1, TMEM154, KLHDC8A, SGPP1, MEAF6, POLG2, TAS2R10, PARL, RAB4A, TUBD1,
CENPF, GCSH, SMIM3, PRRC2A, C8orf33, CHTF18, CBFB, IDH3A
